Compound: 2-Aminoethanethiol
Species: Homo sapiens
Database: DSigDB
Evidence: text mining of abstracts

Genes named with it (9):
- BDNF-AS (BDNF antisense RNA): PMID 22039440, 21777509, 20380823, 20403123, 20403123
- CTNS (cystinosin, lysosomal cystine transporter): PMID 20467383, 21553323, 21553323, 20826575, 20826575, 22470381
- EGF (epidermal growth factor): PMID 24528841, 19324348, 22458270, 20887399, 20887399, 24305360
- GPX1 (glutathione peroxidase 1): PMID 20609902, 20609902, 21800503, 21036019, 20403123, 20165931
- MPO (myeloperoxidase): PMID 22265748, 22750452, 21800503, 20165931, 21848489, 24337826
- NPHS1 (NPHS1 adhesion molecule, nephrin): PMID 22832073, 23001048, 22195601, 20138296, 19775699, 22554716
- SST (somatostatin): PMID 23064985, 23392936, 22236828, 21151458, 21671870, 21132337
- TGM2 (transglutaminase 2): PMID 23001131, 23001131, 23688272, 22281827, 22281827, 23496815
- VNN2 (vanin 2): PMID 20219464, 21437649, 22155241, 24712878, 24712878, 24712878
